Gene set: intracellular membrane-bounded organelle
Species: Homo sapiens
Database: Harmonizome dataset COMPARTMENTS Experimental Protein Localization Evidence Scores
Description: Organized structure of distinctive morphology and function, bounded by a single or double lipid bilayer membrane and occurring within the cell. Includes the nucleus, mitochondria, plastids, vacuoles, and vesicles. Excludes the plasma membrane. (Gene Ontology, GO_0043231)
Set type: cellular component
Association: protein-cellular component associations by integrating evidence from experimental studies
Measurement: association by data aggregation

Genes (1641):
RRP1, GOLGB1, NASP, HNRNPM, GOLM2, ZFPL1, SRRM1, RPA2, SLTM, CANX, GRSF1, BCAP31, NOLC1, GORASP2, RRP1B, SCAF4, KTN1, THRAP3, SON, PDIA3, GOLGA2, KHDRBS1, TUFM, SF3A1, CS,
HSPA9, NR1D2, SAFB, SMARCC1, HSPD1, CHCHD2, HDGF, SNW1, GPKOW, KRI1, HNRNPK, HNRNPC, HBP1, GATAD2A, HDAC1, CFAP410, SARNP, ATP5F1B, CMTM2, DIABLO, BARHL2, KIF4B, KIF4A, PRPF4, TMPO,
NOP58, SHMT2, JUN, NONO, TKT, RALY, HNRNPUL1, TMEM87A, NELFA, RCN2, PRPF19, TPR, TOMM20, NUMA1, GOPC, UTP6, SP1, CREB1, API5, HSP90B1, ACAT1, DDX21, PRPF40A, RECQL, MTA2,
ETFA, ETFB, KIF20A, SDF4, PPP1R8, TOMM70, EBNA1BP2, SCAF8, KHSRP, LRPPRC, HP1BP3, LRRC59, PHB2, LUC7L3, MCM4, SART1, MDH2, COX20, DDX42, MRPL45, QRICH1, RBM12, SOX9, TRAP1, AKAP1,
DNMT3A, ARGLU1, CCNT1, RRBP1, PPM1G, ATF7IP, CFAP97, PDS5A, PDS5B, ADPRS, TCOF1, ITGAE, PHACTR3, RAD9A, ERGIC1, GSDMC, LPCAT2, LPCAT1, ETHE1, VPS13A, TMEM165, KRR1, ZNF830, DENND2B, ST7,
RPL12, FUBP1, TTC27, OBSCN, SORBS2, BCLAF1, PCNA, PCNP, ILF2, LMX1A, PCSK7, PPP1R13B, XRCC1, BPNT1, KLHDC3, COX5B, SLC35F4, ZNF655, ZNF384, PC, SLC25A31, RIMKLA, MPHOSPH10, ANAPC2, CALU,
RFC2, TRIM8, TRIM3, DCXR, MRPS9, SMARCC2, RIF1, HNRNPA0, CTSB, EMD, TMEM94, UBA3, UBA1, PHF20, POGZ, IP6K1, NFKBIE, SUPT5H, KLC4, CHCHD3, ZNF519, ZNF514, NDE1, PLPBP, TXN2,
CHST12, SCO1, BCORL1, DBR1, RBM26, RBM27, RBM25, RBM22, EPHA6, SRSF11, GFM2, USP36, TEFM, HNRNPR, PDHX, PPHLN1, FAHD1, UBTF, CDCA2, GLO1, TTC19, EPG5, WAPL, PCM1, RTRAF,
TUT4, TACO1, PHF3, BMS1, DOCK2, PPP1R14A, OCIAD2, FOS, SEC14L5, VPS26C, LTA4H, NUP153, MAPK1, SYAP1, CCDC181, GPRIN2, RAB29, BUB3, GLG1, USF3, VHL, KCTD20, APBB2, WDR3, ACOD1,
ATP6V1E1, DDI2, RFC5, CBX5, ERCC3, ERCC5, PFKM, OXA1L, ARG1, ABL1, HNRNPD, KCNF1, CTBP1, TCIRG1, YRDC, RPS6KB1, POLR3E, POLR3B, POLR3C, SCRN2, SLC6A14, CALHM3, ACO2, TMEM69, IGFALS,
PDXDC1, ZNF544, RARS1, CCAR1, NOP14, SCML1, CDHR3, NOP53, ZNF789, CNKSR3, TBC1D12, CACTIN, UHRF2, KNL1, FAM50A, AAMDC, KLHL7, SYNE2, PRKCSH, PSMD4, PSMD7, TCEANC, HDAC2, HDAC9, CMC2,
HDHD5, CEBPE, RARG, RSL1D1, ODF2L, ZC3H14, ZC3H18, DHX9, B2M, NOP2, LRPAP1, MUS81, PLRG1, ADNP, PUM3, SECISBP2L, ZNF3, BRD1, ZSCAN1, SUPT20H, SRRM2, ARHGAP28, SCAF11, OGDH, H3-3A,
LRRC41, FNDC1, PWWP2B, ODAD3, KASH5, CITED2, NANS, CGRRF1, RPA1, REC8, NCAPG2, FOXP1, YAF2, VCF2, CCDC59, FBXO38, ACBD3, ACBD5, WDHD1, SKAP2, LMNB1, MRPS28, MRPS22, ATP5ME, ME2,
CLPP, MEPCE, FUS, SMARCE1, SPATA32, PRP4K, ZNF470, FRS3, B4GALT1, TAF7, TAF5, TAF1, HDLBP, ARFGEF1, PDCD11, ATP5IF1, VAPB, VAPA, CFAP95, PRPF8, USO1, TARBP1, PSPC1, PTPA, TBC1D23,
EXOSC9, NOC2L, IFI16, TFIP11, SUN2, H3C10, USP22, CARD8, PARN, DDX5, DDX1, ZNF217, NIFK, RAD21, JPH4, SLITRK3, TST, ARMCX3, NOP56, LTAP1, PIN1, ZC3H4, NUP88, APOL6, TESK2,
H3-4, BNIP3L, PTBP1, LONP1, RCC1, NDUFAF2, MAVS, FOXP3, DNAJB4, TJAP1, UQCRQ, PTPN1, C10orf95, AKAP8L, PSMA5, UBR2, ZNF821, ZNF317, TOMM6, MCRS1, EIF3F, DIDO1, POLR1F, RBM8A, TTF1,
CDC27, CDC26, BICRAL, SLC38A10, ESF1, TARDBP, IFT54, CSTF2, SYMPK, ICA1L, PRCC, ACAP2, GALNT2, WDR27, KIF1C, NSFL1C, BOD1L1, PJVK, XPO5, MSL1, TBL3, PDE8A, MED8, TET2, PRDX1,
AXIN2, ACADM, ACAD9, SMARCB1, FXYD5, RCN1, OGFOD2, RASGRF1, POLR1A, ECHS1, SUGP1, EEF1AKMT3, PFKFB3, SETD5, RRM2B, TP53, RBFOX2, FBXL4, PITRM1, TOMM22, ERAP2, IDH3B, FLOT2, SERHL2, BSDC1,
EXOC4, SSH3, ANKRD40, RBM33, RBM38, MCMBP, FAM9B, TMEM39A, HIC2, EFNB2, MRM2, IBTK, RAD51, INTS6, INTS4, INTS8, SURF2, SURF6, CCDC136, BDNF, KDM5D, ETV4, CPLANE2, CDR2, GOLIM4,
MLF2, KIAA1191, VCP, PBX1, MRPL28, CHD1L, TSHZ1, WRAP53, CEP126, MCPH1, GRPEL1, BRF2, RRP15, CMTR1, GINM1, SPEN, GNAS, PTCD3, WWC1, RNF6, RNF2, ZNF695, RUVBL1, TIMMDC1, NUDT15,
TBC1D22B, NKTR, BRCA2, SUSD6, GTPBP4, GTPBP8, PLK4, SMS, PCGF5, STC2, SGTA, TRIM42, HMGN3, CPSF6, GCC1, ZNF354B, WWTR1, SGO2, GABPA, TIMM9, CIC, MTA1, BACH1, RPS6KA2, RPUSD3,
CTDP1, NLRP10, SMCR8, ZSCAN20, EIF4G2, ABHD14A, KIF20B, MKI67, ATF1, ATF2, SNRNP27, SAMM50, WRNIP1, EPS8, DNTTIP2, GADL1, FGFR4, MKX, HIBADH, ADGB, HDIP1, KATNIP, TNFAIP1, ARHGEF10, RBM6,
RBM5, COA3, MRE11, ALPK2, ARHGAP11A, SFXN3, DLAT, SEC61B, EP300, PPP4R3A, MED12, RAF1, CLCC1, HEXIM1, ZNF48, CDC45, MEF2D, PQBP1, GARIN2, OGG1, FAM174C, FASTKD4, RNF44, NCOR2, NCOR1,
CCN2, HADHA, FAM3C, MICOS10, PSMC6, ZNF800, MATR3, MCM7, MCM6, MCM2, TMF1, WTAP, C8orf48, P4HA2, P4HA1, SYNJ2BP, NIBAN2, SNRPA1, USF1, TBX19, TCF7L2, SPACA9, LINC02693, BLZF1, TNKS,
BKGD, QKI, RTN4, RAMAC, OSBP, FIRRM, CRBN, SPATA31F1, SRFBP1, YOD1, FLYWCH1, H2AC8, CELF1, GNL2, MTDH, ZNF200, GLYR1, PALB2, NSMAF, BPGM, CEP63, MRPL41, TRIP4, ARFGAP2, NPM1,
ESS2, BYSL, VWA5B1, WDR81, USP25, USP24, TERF2IP, C1orf56, ZNF507, RACGAP1, ZBTB2, CARD17P, CUL4B, IMMT, FMNL3, HMGXB3, ZCCHC8, ZCCHC7, CHADL, ARID3B, FNBP1, FNBP4, APOOL, NR3C1, RBM10,
RBM17, RBM15, CYB5R3, RBBP6, SOX6, TGOLN2, ARHGEF40, CRTC2, CD2, GOLGA1, GOLGA3, GOLGA4, GOLGA5, ZNF287, RAD23B, RCOR1, EIF2B2, MYBL1, MYBL2, SRSF7, SRSF6, PLPP4, ZNF326, PIGY, ATG2B,
AKAP4, AKAP8, AKAP9, DNAJC8, MECP2, BAD, NUCLEOLIN, FRMD5, FRMD6, DPF2, GPALPP1, GMEB1, ZRANB3, ZRANB2, SNRPA, PRKAG2, DNAI1, ARFGAP1, U2AF1, U2AF2, ACTL9, RALGPS2, MIER1, PPP2R5D, CAPN14,
SYNJ2, CDX2, POMP, MBD4, REXO1, SLC25A13, ZNF280A, COX6B1, ZBTB11, SERTAD2, SERTAD4, FOSL2, IDH3A, FBXO44, AGA, NSDHL, SUB1, CLGN, FCER2, MEOX1, POLR2F, POLR2A, ITFG1, SIN3A, TAB3,
TAB1, SIM2, ICE2, PPIL2, YJU2, GPATCH1, MORF4L2, TBL1XR1, UBXN7, ANLN, SSBP1, SF3A3, RANBP3, PLCB3, COG6, PAK1IP1, MNAT1, OSCP1, RNF20, RNMT, DTYMK, TCF20, PSME3, MTFR1L, CDKN2A,
CYP4V2, ZNF862, XRN2, KIAA0586, PCK2, THOC1, WIPF2, RBM48, PPM1K, GINS3, SPAG7, NUCB2, CDC50A, SAMD15, FMR1NB, DDX18, ARMC10, COPE, PM20D2, GPR132, RESF1, LRRC71, SFPQ, WBP11, RFXANK,
TMEM115, MYO18A, SOAT1, SMC5, TXNRD1, MCM3, CCDC47, COASY, CDKL5, CDKL3, PCMTD1, TOR1AIP1, LAMTOR1, ANAPC11, PILRB, HADH, KGD4, MRPS30, TAF15, FH, NKAP, CLOCK, KAT6A, SPATA20, SCAMP2,
GOLM1, ACTL6B, HSPA6, LIFR, KHDC4, PES1, SEPHS1, PAPOLA, ZSCAN30, CYP51A1, FSAF1, IARS2, ZMYM3, GTF2I, NUP35, SLC1A5, MIPEP, CREBBP, SF3B1, SF3B2, NSMCE4A, CWC25, UQCC4, KRT80, CCDC137,
TECR, RSBN1L, RAD17, PLEKHA3, UBN2, CC2D1A, BCL11A, C9orf78, BRIX1, ARID1A, MRTFB, EIF4H, GBP5, KNOP1, HTATSF1, ALDOB, ZNF76, CPS1, PHF20L1, NSRP1, ITGA3, ITGA5, ITGA7, UFSP2, INKA2,
SLC36A4, RLF, CPEB4, SRBD1, OPA3, AAAS, SAGE1, AAGAB, PRKAR2B, ITGA2B, PHACTR2, OGFR, TIMM44, ERGIC2, ERGIC3, SPG21, GSDMA, FBXL14, OIP5, PTPN18, PTPN14, LYAR, FOXS1, CHMP7, CHMP5,
TDG, LRRC27, LRRC23, MPDU1, LRRC20, FBXL9P, LPCAT3, CCDC174, CCDC175, EBP, SEC61A1, SGSM3, KDM1A, KDM1B, BTG2, BTG1, GGA1, GGA2, PSMB7, PSMB5, PSMB3, PSMB2, TRIML2, NACC1, EVI2B,
FOXN2, PIMREG, CIBAR1, SYCE1, TP53I3, ZNF839, SLC17A9, COBLL1, HOXB13, PPP3CA, GPATCH2, MTCH2, MTARC1, MTARC2, BRIP1, TTC28, TTC24, MCL1, SORBS1, SORBS3, ODC1, FKBP14, FKBP15, FBXO11, CCDC71,
STEEP1, RADX, UNC5C, MAP1S, SDR42E1, ACSS2, ZBTB7B, DKK1, C14orf119, DNPH1, UFD1, ILF3, DENND2D, PPP1R26, NGLY1, ZCCHC24, OTULIN, TGS1, ANKS1A, NDEL1, SP140L, TC2N, FAM151A, CDC34, PGLS,
CCNA2, DYNC1I2, PYY, LAMB1, LAMB3, MPHOSPH8, MPHOSPH6, ASTN2, MGA, SAMD4A, RSRC1, RSRC2, ARHGAP40, NUP107, CDC42EP3, CDC42EP1, TESC, IL24, TIMP1, CLINT1, ADCY6, ADCY3, CLBA1, XRCC5, XRCC4,
XRCC6, MEIS3, MEIS2, MEIS1, C20orf96, ELAC2, MACROH2A2, OPTN, MCCC1, ZDHHC3, LHPP, GLT8D1, REG1A, REG1B, OSR1, BCL6, BCL3, NPEPL1, SERPINB1, FAM76B, EXD3, EXD2, ELP2, SPRYD4, KLHDC4,
HDDC2, HDDC3, SPATA12, C11ORF48, CSTPP1, HFE, ZNF213, RIN2, PDCL, MMS19, ZNF419, ZNF415, POU4F3, ACTN2, ACTN1, ACTN4, EZR, HEMK2, GPR157, ARB2A, GSTZ1, CRYZL1, NAT9, KYAT1, LYSET,
SLC35F2, MPC1, TSPAN15, TMUB1, SYNCRIP, MMAB, ALG8, PDXK, ALG2, RDM1, KLHL17, KLHL18, MEAF6, NOTCH3, RAPGEF1, SNRPD3, PIERCE1, CAPS2, ADIPOR2, MARK3, EFCAB13, EFCAB14, WDR13, WDR12, WDR17,
WDR18, FAM204A, SPMIP3, APEH, NKX6-1, KCTD10, KCTD17, KCTD18, SLC25A30, CHMP6, EEIG2, AGPS, C8orf33, C3orf62, GPC6, NSD2, EDC4, ATXN3L, ANAPC5, ANAPC7, PSMD14, PSMD10, PSMD13, RTF2, NMI,
LEUTX, EXOSC10, MOB2, NHSL3, ZFHX4, RAB27B, PABIR2, CYP2D6, DHX40, TRIM5, TRIM7, PPA2, NUP62, SIPA1, RMND1, NFYB, NLE1, SKIL, CYTH1, CYTH3, DPH3, SPAST, TAF4B, DCT, TRPT1,
ARCN1, AEN, EIF4EBP1, YBEY, INTS11, RILPL1, C16orf46, LYPD5, RGS7, CDK2AP2, MRPS7, MRPS5, FAT3, PLCD3, H1-4, H1-2, SOS2, SOS1, CAB39, BCL2L13, GTF2H1, ALDH1B1, RYK, BLOC1S6, SLC38A7,
SLC38A9, YBX1, NCOA3, NCOA6, NCOA7, NCOA5, SREK1, ERG, CBLL1, ERH, RTL5, DEXI, IDI1, IPMK, UBXN10, UBXN11, FCHSD1, FCHSD2, MESD, FANCG, FANCE, FANCL, HOXA3, HOXA2, MTX1,
LIAS, ATP10D, WWP1, TPI1, CTSH, CTSA, CTSV, AFF4, PWP2, PWP1, PHF23, RPAIN, GLUL, PNO1, GPR61, RPAP2, POGK, SDS, PRUNE2, ACOT13, NFKBID, BLTP2, DLX5, GATAD1, TP63,
PYGO1, PYGO2, FERMT2, DNAAF10, WDR91, SYNGR2, USP6NL, UBAC1, RHBDD2, RPL7A, CHCHD5, ZNF512, ZNF510, ZNF516, HNMT, TSPYL4, TSPYL2, VWF, GARRE1, B4GALNT4, C18orf32, FOXP4, NRP1, UBL4A, KIFC2,
PROS1, NCKAP5L, HS6ST1, HS6ST2, INTS10, AGAP2, YWHAH, CHST11, ROCK2, LRRC7, MORN4, PLD1, PLD2, RRP8, DOCK1, ZNF75D, TSLIG3B, SCUBE2, SMIM14, PPIG, PPID, PPIB, FGF1, CAMSAP1, DCPS,
PTHLH, TPPP3, ANKRD52, ANKRD50, KBTBD7, KBTBD4, KBTBD2, FAM91A1, RBM23, RBM28, ARL3, ARL2, ARL6, TSR2, NECTIN1, NECTIN3, PIDD1, RWDD2A, SLC4A3, SLC4A2, DCTN3, DCTN6, KCMF1, BROX, MXRA7,
IGSF3, ITGB5, SLC37A1, KCNA10, NRDE2, ALDH5A1, SPTY2D1, CASD1, RNASEH2A, RNASEH2B, NEIL1, AHI1, C1QBP, RAD54L, ABCB1, ABCB7, ABCB6, ABCB8, SNRNP200, GADD45B, ZYG11B, ZNF276, ZNF275, ZNF274, CTXN1,
MAML2, MAML1, PRR33, SHFL, MKNK2, LRP4, STIM1, STIM2, MAP2, CAMLG, PTPN23, FANK1, C6orf132, EBPL, TOM1L2, ANKMY1, TBX2, SUPT4H1, EED, MAPKAPK5, MAPKAPK2, LRRC14, LRRC10, EXOC3-AS1, SGF29,
CCDC106, TTC21B, SPATA9, AP5Z1, NTMT2, FGFR1OP2, ARFRP1, KDM2A, TRAPPC9, TRAPPC1, TSLIG2, WDCP, C2orf42, FOXM1, GDAP2, GDAP1, ILDR2, GATD1, CDCA7, CDCA5, CDCA8, RSF1, SPRED1, SPRED2, RELB,
COPS8, COPS2, COPS6, COPS4, COPS5, ZNF592, ZNF593, ZNF599, FDFT1, FAM135A, IGF2, FBXL20, SSB, TEX15, THYN1, NTF3, UGDH, TSEN54, CXADR, SLC75A1, TTC13, EPGN, SLC31A2, EGR1, DALRD3,
INF2, PTDSS1, PTDSS2, CNTD1, ZEB1, OBSL1, FBXO43, FBXO42, SFRP5, EPCAM, TCEAL9, WBP4, KLK10, MORF4, C8orf82, LRRK1, MRPL10, MRPL17, MRPL18, SNCG, SNCB, RNF126, RNF125, RNF121, GPN3,
NBN, NFKB1, NFKB2, SIAH1, PDZRN3, DDX24, RMDN3, DENND1C, DENND1B, DENND1A, DIS3, BAP1, ZCCHC10, RTL4, FBH1, FBXW10B, PTGR1, CEP112, BPNT2, FZD10, MRI1, MAPK1IP1L, DSE, SLC22A23, ZNF83,
SCARF2, TRPC4AP, CCDC77, IMMP2L, NFATC2, GFER, SRRT, PVR, FAM219B, NRIP1, CDKN2AIP, OCIAD1, CHERP, HELQ, MYADM, TEKT2, SAFB2, SEC14L1, UPF1, IL18, IL15, ABHD12B, ZDHHC20, ZDHHC23, AKR1B1,
MS4A8, ZNF140, DNTT, ZNF146, MAGOH, SOD1, PKIG, TYSND1, LIAT1, ZFTRAF1, NUP155, MAPK3, MAPK6, THNSL1, ZC3HC1, SYNPO, ATRNL1, MBTD1, CTCF, ZNF426, ZNF428, CCDC186, NEDD8, P2RY11, SFR1,
DAB2, WNT7A, CSRNP1, COX6C, BUB1, OGT, C19orf44, XK, ANKFN1, COQ5, FCHO1, PNPO, CLDND1, PHF6, PHF7, PHF2, RABAC1, C2CD4B, RPS26, RPS23, ATRX, CHMP1A, PREB, C22orf46P, TTC9C,
NOSIP, SNAPC5, TNFRSF10A, ZFP14, CAGE1, PROCR, KIF3B, KIF3C, STAMBP, EMP2, TMSB4X, SVBP, CCDC22, CIAO2B, CEBPZ, BCLAF3, WDR7, WDR4, DIAPH3, SNX33, SNX32, TRIM52, CCNDBP1, HSD17B1, ALDH3B1,
PSKH1, TNFRSF21, SLC29A2, SLC29A1, GNL3L, RFC4, RFC1, CBX8, CBX7, CBX6, CBX4, CBX3, CBX2, CBX1, ACADSB, SHOC2, ERCC1, ERCC4, KDF1, MRPS15, MRPS14, MRPS11, MRPS10, TMEM131L, PFKL,
PRIMPOL, CLEC4G, SSR1, CTTNBP2NL, KLHDC10, FASTK, B9D1, PAGE1, RPP25L, CKAP4, CKAP5, BCL2L1, FAM193B, AFAP1L1, SLAIN2, CPA2, CPA4, PHAF1, ARG2, ABL2, BAIAP2L1, FASN, PLGRKT, TADA1, TADA3,
CD55, SRP54, KDM8, SRA1, SPATA2, SPATA7, PTRH2, MFSD11, GTF3C1, MFSD12, CD99L2, GAR1, GART, GARS1, FRAT2, SIGIRR, MTIF3, MTIF2, MIDEAS, AKNAD1, FAM20C, AGGF1, EEA1, NIPAL3, CHID1,
AHCTF1, ARL2BP, CHM, RINT1, KXD1, ABTB1, ABTB2, CIPC, BUD13, OTUB1, NPTN, DCAF7, DCAF4, CNTNAP1, POLR3F, POLR3G, POLR3K, POLR3H, DNMT1, MTPAP, FOXJ2, CDK11A, TMEM205, HMGCS1, KIAA1328,
MPND, OAZ2, DVL2, EEF1D, RPL8, RPL9, RPL4, RPL5, RPL3, FEN1, SCD, TMEM65, TMEM68, UGT8, PAXBP1, ZNF628, ZNF622, APAF1, BRWD3, ACVR1, HOOK3, OARD1, ZSCAN16, WDR41, PTF1A,
C5orf22, C5orf24, MKRN1, ACO1, MKRN3, MKRN2, C1orf159, KIF21A, PRKD3, ITM2B, KLF7, KLF5, KLF4, KLF9, REST, SFSWAP
